# chronic inflammatory demyelinating polyradiculoneuropathy

Organism: Caenorhabditis elegans
Source: Alliance of Genome Resources disease annotations
Evidence codes: IEA electronic annotation

An autoimmune disease of peripheral nervous system that is characterized by inflammation of nerve roots and peripheral nerves and destruction of the fatty protective covering (myelin sheath) over the nerves. This affects how fast the nerve signals are transmitted and leads to loss of nerve fibers.

Associated genes (1):
- K03B8.6 (uncharacterized protein): marker via orthology, IEA based on MMP9 (Hsa)

Identifier: DOID:5213
Synonyms: chronic inflammatory demyelinating polyneuropathy; chronic inflammatory polyradiculoneuropathies; Chronic Inflammatory Polyradiculoneuropathy; Chronic Inflammatory Polyradiculopathies; Chronic Inflammatory Polyradiculopathy; CIDP
Parent terms: is a autoimmune disease of peripheral nervous system; is a polyradiculoneuropathy; is a demyelinating polyneuropathy
